# biological process involved in symbiotic interaction

Organism: Escherichia coli K-12
Source: Gene Ontology annotations
Aspect: biological process
Evidence codes: IMP mutant phenotype

A process carried out by gene products in an organism that enable the organism to engage in a symbiotic relationship, a more or less intimate association, with another organism. The various forms of symbiosis include parasitism, in which the association is disadvantageous or destructive to one of the organisms; mutualism, in which the association is advantageous, or often necessary to one or both and not harmful to either; and commensalism, in which one member of the association benefits while the other is not affected. However, mutualism, parasitism, and commensalism are often not discrete categories of interactions and should rather be perceived as a continuum of interaction ranging from parasitism to mutualism. In fact, the direction of a symbiotic interaction can change during the lifetime of the symbionts due to developmental changes as well as changes in the biotic/abiotic environment in which the interaction occurs. Microscopic symbionts are often referred to as endosymbionts.

Genes annotated directly (1):
- yiaF (DUF3053 domain-containing protein YiaF): acts upstream of or within, IMP PMID:23667443

Further genes annotated to more specific terms (15):
- essD (putative phage lysis protein)
- essQ (putative prophage lysis protein EssQ)
- lamB (maltose outer membrane channel/phage lambda receptor protein)
- nfrA (exopolysaccharide secretion system outer membrane protein NfrA)
- ompA (outer membrane protein A)
- ompC (outer membrane porin C)
- prc (tail-specific protease)
- rrrD (lysozyme)
- rzoD (putative prophage lysis lipoprotein RzoD)
- rzoR (putative prophage outer membrane lipoprotein RzoR)
- rzpD (putative prophage endopeptidase RzpD)
- tolA (Tol-Pal system protein TolA)
- tonB (Ton complex subunit TonB)
- tsx (nucleoside-specific channel-forming protein Tsx)
- ydfD (lysis protein)

Identifier: GO:0044403
Parent terms: is a biological process involved in interspecies interaction between organisms
Child terms with annotated genes: biological process involved in interaction with host (15)
